# preaxial polydactyly

Organism: Mus musculus
Source: Mouse Genome Informatics, Mammalian Phenotype annotations of single-gene genotypes

duplication of all or part of the first ray on one or more of the autopods

Genes whose perturbation gives this phenotype (48):
- Ccp110 (centriolar coiled coil protein 110): Ccp110<tm1.2Asw>/Ccp110<tm1.2Asw> PMID:26965371
- Mosmo (modulator of smoothened): Mosmo<em1Rroh>/Mosmo<em1Rroh> PMID:34486668
- Ift88 (intraflagellar transport 88): Ift88<fxo>/Ift88<tm1Rpw> PMID:14603322; Ift88<Tg737Rpw>/Ift88<tm1Rpw> PMID:10804177
- Tctn1 (tectonic family member 1): Tctn1<Gt(KST296)Byg>/Tctn1<Gt(KST296)Byg> PMID:21725307
- Recql4 (RecQ protein-like 4): Recql4<tm1Glu>/Recql4<tm1Glu> PMID:15703196
- Alx4 (aristaless-like homeobox 4): Alx4<m1Btlr>/Alx4<m1Btlr>; Alx4<lst-Alb>/Alx4<+> PMID:9636085; Alx4<M1Yzcm>/Alx4<+> PMID:23979902; 2 more
- Bmp4 (bone morphogenetic protein 4): Bmp4<tm1.1Jlch>/Bmp4<tm1.1Jlch> PMID:16624858
- Tbc1d32 (TBC1 domain family, member 32): Tbc1d32<bromi>/Tbc1d32<bromi> PMID:20159594; Tbc1d32<b2b2284Clo>/Tbc1d32<b2b2284Clo>; Tbc1d32<b2b3260.1Clo>/Tbc1d32<b2b3260.1Clo>
- Ptk7 (PTK7 protein tyrosine kinase 7): Ptk7<chz>/Ptk7<chz> PMID:20704721; Ptk7<b2b2445Clo>/Ptk7<b2b2445Clo>
- Smg9 (SMG9 nonsense mediated mRNA decay factor): Smg9<em1(IMPC)J>/Smg9<em1(IMPC)J> PMID:27018474
- Cplane1 (ciliogenesis and planar polarity effector 1): Cplane1<b2b012Clo>/Cplane1<b2b012Clo> PMID:25877302
- Kif7 (kinesin family member 7): Kif7<tm1.2Hui>/Kif7<tm1.2Hui> PMID:19549984; Kif7<tm1Lex>/Kif7<tm1Lex> PMID:19592253; Kif7<b2b2254Clo>/Kif7<b2b2254Clo>
- Ift25 (intraflagellar transport 25): Ift25<tm1a(EUCOMM)Wtsi>/Ift25<tm1a(EUCOMM)Wtsi> PMID:22595669; Ift25<tm1b(EUCOMM)Wtsi>/Ift25<tm1b(EUCOMM)Wtsi> PMID:22595669
- gem224: gem224/gem224
- Megf8 (multiple EGF-like-domains 8): Megf8<hlb611>/Megf8<hlb611> PMID:34486668; Megf8<tm1.1Ddg>/Megf8<tm1.1Ddg> PMID:24052814; Megf8<Gt(G037A09)Wrst>/Megf8<Gt(G037A09)Wrst> PMID:24052814
- Dh (dominant hemimelia): Dh/Dh<+>
- Aby: Aby/Aby<+>
- Rgsc116: Rgsc116/Rgsc116<+>
- Ift56 (intraflagellar transport 56): Ift56<hop>/Ift56<hop> PMID:5088020; Ift56<hop>/Ift56<hop> PMID:25340710
- Pax9 (paired box 9): Pax9<tm1.1(Osr2)Jian>/Pax9<tm1.1(Osr2)Jian> PMID:21420399; Pax9<tm1Rbal>/Pax9<tm1Rbal> PMID:34615475
- Rpgrip1l (Rpgrip1-like): Rpgrip1l<tm1Urt>/Rpgrip1l<tm1Urt> PMID:17553904
- Tmem107 (transmembrane protein 107): Tmem107<schlei>/Tmem107<schlei> PMID:22698544; Tmem107<tm1Lex>/Tmem107<tm1Lex> PMID:22698544; Tmem107<schlei>/Tmem107<tm1Lex> PMID:22698544
- Frem2 (Fras1 related extracellular matrix protein 2): Frem2<my>/Frem2<my> PMID:8055142
- avc2: avc2/avc2 PMID:20511334
- py (polydactyly): py/py
- Cilk1 (ciliogenesis associated kinase 1): Cilk1<tm1a(KOMP)Mbp>/Cilk1<tm1a(KOMP)Mbp> PMID:24853502
- Sdccag8 (serologically defined colon cancer antigen 8): Sdccag8<em1Lji>/Sdccag8<em1Lji> PMID:35503560; Sdccag8<em2Lji>/Sdccag8<em2Lji> PMID:35503560
- Efnb1 (ephrin B1): Efnb1<tm1Rha>/Efnb1<+> PMID:12919674
- Cdk20 (cyclin dependent kinase 20): Cdk20<tm1.1Jegg>/Cdk20<tm1.1Jegg> PMID:28817564
- Rgsc1461: Rgsc1461/Rgsc1461<+>
- Tctn2 (tectonic family member 2): Tctn2<tm1.1Reit>/Tctn2<tm1.1Reit> PMID:21565611
- Qsox1 (quiescin Q6 sulfhydryl oxidase 1): Qsox1<b2b2673Clo>/Qsox1<b2b2673Clo>
- Dph1 (diphthamide biosynthesis 1): Dph1<tm1Bhr>/Dph1<tm1Bhr> PMID:14744934; Dph1<tm2Bhr>/Dph1<tm2Bhr> PMID:14744934; Dph1<tm2Bhr>/Dph1<tm2Bhr> PMID:24895408
- Fras1 (Fraser extracellular matrix complex subunit 1): Fras1<bfb>/Fras1<bfb> PMID:23469164; Fras1<bfb>/Fras1<bfb> PMID:24143185; Fras1<rdf>/Fras1<rdf> PMID:26813283
- Ptch1 (patched 1): Ptch1<tm1Zim>/Ptch1<+> PMID:9585239; Ptch1<dl>/Ptch1<dl> PMID:23897749; Ptch1<dl>/Ptch1<tm1Mps> PMID:23897749
- Ift80 (intraflagellar transport 80): Ift80<Gt(AN0245)Wtsi>/Ift80<Gt(AN0245)Wtsi> PMID:21227999
- Ift172 (intraflagellar transport 172): Ift172<avc1>/Ift172<avc1> PMID:20511334; Ift172<avc1>/Ift172<avc1> PMID:21653639
- Cc2d2a (coiled-coil and C2 domain containing 2A): Cc2d2a<b2b1035Clo>/Cc2d2a<b2b1035Clo>; Cc2d2a<tm1Asw>/Cc2d2a<tm1Asw> PMID:24947469
- Sclt1 (sodium channel and clathrin linker 1): Sclt1<Tg(CAG-sb10)1Dla>/Sclt1<Tg(CAG-sb10)1Dla> PMID:28486600
- B9d1 (B9 protein domain 1): B9d1<tm1a(EUCOMM)Wtsi>/B9d1<tm1a(EUCOMM)Wtsi> PMID:21763481
- Cplane2 (ciliogenesis and planar polarity effector 2): Cplane2<b2b2804Clo>/Cplane2<b2b2804Clo>
- b2b3260Clo: b2b3260Clo/b2b3260Clo
- Vps25 (vacuolar protein sorting 25): Vps25<m1Lis>/Vps25<m1Lis> PMID:25373905
- Mks1 (MKS transition zone complex subunit 1): Mks1<krc>/Mks1<krc> PMID:19776033; Mks1<hlb614>/Mks1<hlb614> PMID:21045211; Mks1<tm1a(EUCOMM)Wtsi>/Mks1<tm1a(EUCOMM)Wtsi> PMID:23454480
- Ift122 (intraflagellar transport 122): Ift122<sopb>/Ift122<sopb> PMID:21209331
- Hxd: Hxd/Hxd<+>
- Gli3 (GLI-Kruppel family member GLI3): Gli3<TgBR>/Gli3<+> PMID:12112872
- Kcnj2 (potassium inwardly-rectifying channel, subfamily J, member 2): Kcnj2<tm1Swz>/Kcnj2<tm1Swz> PMID:22949619

Identifier: MP:0009743
Parent terms: is a polydactyly
